Organism: Schizosaccharomyces pombe
Source: PomBase single-locus phenotype annotations

Genes whose perturbation gives this phenotype (3):
- pcf1 (histone H3-H4 chaperone, CAF assembly factor (CAF-1) complex subunit A Pcf1): pcf1delta (deletion, microscopy) PMID:24478943
- rgf1 (RhoGEF family guanine nucleotide exchange factor Rgf1): rgf1-deltaNterm (partial_amino_acid_deletion, Not assayed or wild type, microscopy) PMID:24478458; rgf1-NLS* (amino_acid_mutation, Not assayed or wild type, microscopy) PMID:24478458
- cds1 (replication checkpoint kinase cds1): cds1-FHA (amino_acid_mutation, Not assayed or wild type, microscopy) PMID:31719112; cds1delta (deletion, microscopy) PMID:31719112

Phenotype: decreased protein localization to nucleus during cellular response to hydroxyurea
A cell phenotype observed in the vegetative growth phase of the life cycle in which the localization of a protein to the nucleus is decreased during a cellular response to hydroxyurea.
Identifier: FYPO:0005338
Synonyms: decreased protein localisation to nucleus during cellular response to hydroxyurea; decreased protein localization to nucleus during cellular response to HU; decreased protein localization to nucleus during cellular response to hydroxyurea during vegetative growth; reduced protein localization to nucleus during cellular response to hydroxyurea
Parent terms: is a decreased protein localization to nucleus during vegetative growth
